Set: Combined oxidative phosphorylation defect type 9 ORPHA:319509
Species: Homo sapiens
Database: Enrichr library Orphanet Augmented 2021
Set type: genes associated with a disease
Resource: http://www.orphadata.org/

Genes (101):
NUDCD1, SEH1L, TSR1, MAD2L1, GART, CCT2, NOP58, PPA1, BRIX1, METAP2, TARS1, PAICS, COA7, SUPT16H, LARS1, NIFK, MRTO4, GINS2, PPIA, ZWILCH, WDR3, GTPBP4, PNO1, PSMG1, POLR1B,
DDX18, RPF2, C1QBP, SSB, MRPL19, NAA15, GLRX3, RARS1, GNL2, PUS7, RBBP7, NUDT15, NPM1, EEF1E1, PSMD14, RRP15, NOL10, NOL11, GNPNAT1, HAT1, DSCC1, CCT8, NUP35, LRPPRC, CLNS1A,
TOMM5, EIF2S1, CHCHD3, MRPS16, TFAM, NME1, WDR12, G3BP1, OLA1, MRPL3, FARSB, RAD51AP1, MRPL30, CCT5, NAE1, MIX23, NDC1, SSBP1, GINS1, TMEM97, CCT6A, RAN, EBNA1BP2, WDR43, NUP37,
ILF2, DENR, PA2G4, UMPS, LSM5, MRPS27, CCT3, SERBP1, GMPS, HSPD1, EIF3M, DCAF13, TMA16, MCM4, PARPBP, TIPIN, IPO5, RSL1D1, ABCE1, IARS1, SNRPD1, SET, ACTL6A, PSMA4, PPAT,
CSE1L
